sensory peripheral neuropathy
Rattus norvegicus, Rat Genome Database disease ontology annotations

A neuropathy that involves damage to sensory nerves of the peripheral nervous system.

Identifier: DOID:2491
Synonyms: sensory neuropathy
Parent terms: is a polyneuropathy; is a neuropathy
Evidence codes: IEP expression pattern; ISO sequence orthology

Genes annotated directly (19):
- Arl6ip1 (ARL6 interacting reticulophagy regulator 1): ISO from ClinVar PMID:25741868
- Bace1 (beta-secretase 1): IEP PMID:28012171
- Coq8b (coenzyme Q8B): ISO from ClinVar
- Cyc1 (cytochrome c-1): ISO from ClinVar PMID:28492532
- Flvcr1 (FLVCR choline and heme transporter 1): ISO from ClinVar PMID:21070897
- Gdap1 (ganglioside-induced differentiation-associated-protein 1): ISO from ClinVar PMID:12499475
- Gjb1 (gap junction protein, beta 1): ISO from ClinVar PMID:12325071
- Hnf1a (HNF1 homeobox A): ISO from ClinVar PMID:25741868
- Kbtbd13 (kelch repeat and BTB domain containing 13): ISO from ClinVar PMID:25741868
- Mars1 (methionyl-tRNA synthetase 1): ISO from ClinVar PMID:25741868
- Mfn2 (mitofusin 2): ISO from ClinVar PMID:25741868
- Mir15b (microRNA 15b): IEP PMID:28012171
- Ntrk1 (neurotrophic receptor tyrosine kinase 1): ISO from ClinVar PMID:10861667
- Polg (DNA polymerase gamma, catalytic subunit): ISO from ClinVar PMID:12565911
- Polr3a (RNA polymerase III subunit A): ISO from ClinVar PMID:21855841
- Rfc1 (replication factor C subunit 1): ISO from ClinVar PMID:25741868
- Scn11a (sodium voltage-gated channel alpha subunit 11): ISO from ClinVar PMID:28492532
- Slc52a2 (solute carrier family 52 member 2): ISO from ClinVar PMID:22864630
- Twnk (twinkle mtDNA helicase): ISO from ClinVar PMID:25741868
